# regulation of cardiac muscle cell action potential involved in regulation of contraction

Organism: Mus musculus
Source: Gene Ontology annotations
Aspect: biological process
Evidence codes: IEA electronic annotation; IMP mutant phenotype; ISO sequence orthology

Any process that modulates the frequency, rate or extent of action potential creation, propagation or termination in a cardiac muscle cell contributing to the regulation of its contraction.

Genes annotated directly (3):
- Atp2a2 (ATPase, Ca++ transporting, cardiac muscle, slow twitch 2): involved in, ISO
- Akap9 (A kinase anchor protein 9): involved in, ISO
- Fgf13 (fibroblast growth factor 13): involved in, IMP (occurs in regular ventricular cardiac myocyte) PMID:21817159

Genes annotated directly: involved in, IEA; ISO (4):
- Cav3 (caveolin 3)
- Cav1 (caveolin 1, caveolae protein)
- Hcn4 (hyperpolarization-activated, cyclic nucleotide-gated K+ 4)
- Rangrf (RAN guanine nucleotide release factor)

Identifier: GO:0098909
Parent terms: is a regulation of cardiac muscle cell action potential; part of regulation of cardiac muscle cell contraction
